Transcription factor: SHOX2 (SHOX homeobox 2)
Species: Homo sapiens
Database: ChEA3 tissue library, skin
Content: genes co-expressed with the factor in samples of this tissue

Co-expressed genes (300):
TWIST1 RECK TWIST2 MAN1C1 FBLN5 BRD3OS NACA3P C14orf132 RPS20P22 FKBP9 CLIP3 FBLN7 MRGPRF MARCKS ADAM33 MYLK TMEM130 DDX50P1 CRISPLD2 TBX4 AC009967.3 DENND2A STX2 PRSS12 KLHL26
RP4-635E18.9 HOXA10 TMSB4XP4 ALDH3B1 C1orf56 UBE2B WTAP LHFPL6 AARD MDS2 NFASC CNRIP1 TMEM14A INMT SEPTIN7 MAP1A MKX GAS1 NACA4P MOXD1 LASP1NB AP006285.1 AP006285.2 OLFML3 FBLN1
PCOLCE CTD-2290C23.1 MSRB3 LIX1L LINC03042 OSR2 DAND5 PDGFRA STMND1 POU6F1 MORF4L1 ZIM3 CTD-2510F5.6 LIPC THY1 ZEB1 STXBP3 BAG2 PCDHGA8 LAYN BST1 FLT3LG CYP17A1 RPS6P20 CD248
PRRX2 LUM DPYSL2 AC006386.1 AC012005.1 CDIN1 MRLN CTD-3105H18.14 SEC22B GOLIM4 TRA2A CTD-2521M24.4 CREB3L1 LGSN HRH4 CPT1C COX7A1 CHST14 CAPZA2 ADGRD1 SMIM14 LEPROT PODNL1 TWSG1 ZCCHC24
ATP1A4 TMEM220 TVP23C PRXL2C TMEM266 MXRA8 ZNF667 CALU SLC26A8 TBXA2R TCEAL3 TCF23 SEC23A AC110926.4 VAMP5 AC010886.2 ATP6AP2 IL1R1 LAPTM4A LGALS1 PPP1R3G SULT2A1 LDB2 RP11-804M7.1 CDH18
FBXW10 PDE4A RP11-566K19.12 TLR10 SCN11A AC016712.1 BCL2L15 CLNK EXD1 PRR16 SSPN DRAM1 MTCO1P25 PDCD6IPP2 FAP MYT1L TSPYL1 MYLK4 ZNF345 MASP1 POLN ID2 AK7 CALHM2 SRP14
TCF7L2 THBS2 RP11-231P20.2 MOSPD2 KBTBD12 CD300LG SSC5D RP11-624J6.2 ALPK2 ROR2 DGKB OTOA YWHAQP5 NLRP12 SLAMF6 DSTN DNAJC25-GNG10 GAL3ST4 ZNF843 TMEM105 CYP3A43 TMBIM4 CSNK1A1 TSHZ1 DACT3
Z97634.3 SYT11 RNASE4 DCN PEX2 MAEL SYNC LILRA2 EVI5 CLMP PPIL3 SEPTIN11 PPIC GPR12 PHKG1 CDC20B MPIG6B FKBP11 PDE4C GPX8 FAM204A STAT2 CSTL1 NOS2P3 HAMP
LRRC69 PRND SUMO1 CTRC CD99 RP11-339B9.1 PTGR3 ZSCAN26 TAPT1 SPIB CLDN23 RUNX1T1 PCDHB11 SELENOM CTC-281F24.3 LRRC74BNL CEACAM22P PCDH11Y PTGFR RP11-722G7.1 HMGB1P39 CAGE1 S1PR3 IFT20 CDH11
NRSN2 SPIRE2 RSPH10B2 TOB2 ENPP6 RAB1A PKIG FKBP7 IZUMO2 CYP8B1 COLEC12 ST18 MSANTD1 RP1-278E11.3 AC005176.2 PCDHGA1 NPM1P37 PCDHB16 WBP2NL MRPS17P1 HEG1 SGCB LMCD1 RP11-1348G14.1 SPCS2P4
NFYB RP11-365F18.3 MORN3 SGCE DOCK8-AS1 POGLUT3 KIRREL3 RP11-77H9.1 SLIT2 ARL6IP5 SH2D4A SVOP CRX TM2D1 PID1 WDR97 FOXF2 CXCL12 NUCB2 SYNPO2L TCEAL9 C6orf163 UGDH APOC1P1 PRR27
MEAF6 CH17-39B16.1 PLAGL1 SPACA6 BNIP3P37 MEFV TAS2R4 TBX15 RP11-266I3.1 SPMIP5 KCNC2 LRRC37A9P BORCS7 RAI2 FAM153CP FRRS1L CDK2AP1 STRC GLDN TERB1 PSPN PDGFC CTC-543D15.1 CCDC152 RP11-229P13.2
